decreased size of the trunk somite
Xenopus laevis, Xenbase phenotype annotations

An abnormal reduction in the size of the trunk somite.

Identifier: XPO:0103370
Synonyms: abnormally small trunk somite

Genes whose perturbation gives this phenotype (2):
- lbx1.S (ladybird homeobox 1 S homeolog): morpholino injection PMID:16339190
- lbx1.L (ladybird homeobox 1 L homeolog): morpholino injection PMID:16339190
